GO term: acetylglutamate kinase activity
Species: Candidozyma auris
Database: Gene Ontology annotations
Description: Catalysis of the reaction: ATP + N-acetyl-L-glutamate = ADP + N-acetyl-L-glutamate-5-phosphate.
Identifier: GO:0003991
Parent terms: is a kinase activity; is a phosphotransferase activity, carboxyl group as acceptor
Aspect: molecular function
Evidence codes: IEA electronic annotation

Genes annotated directly (1):
- CJI97_001846: enables, IEA
